# peptide hormone binding

Organism: Sus scrofa
Source: Gene Ontology annotations
Aspect: molecular function
Evidence codes: IBA biological aspect of ancestor; IEA electronic annotation; ISS sequence or structural similarity

Binding to a peptide with hormonal activity in animals.

Genes annotated directly (1):
- PTH1R (parathyroid hormone 1 receptor): enables, ISS

Genes annotated directly: enables, IBA; IEA (4):
- NPR2 (natriuretic peptide receptor 2)
- NPR3 (natriuretic peptide receptor 3)
- PRLR (prolactin receptor)
- SLC40A1 (solute carrier family 40 member 1)

Genes annotated directly: enables, IBA (5):
A0A8W4FK06, GHR, IL23R, LOC100620339, MC3R

Genes annotated directly: enables, IEA (12):
SCTR CCKAR LEPR GHRHR GALR2 GALR1 NPR1 EDNRB GALR3 INHBA GIPR VIPR1

Further genes annotated to more specific terms (10):
CMKLR2, CALCR, CRHBP, CALCRL, C2CD2L, RAMP2, RAMP1, CMKLR1, PIK3R1, CRHR1

Identifier: GO:0017046
Synonyms: polypeptide hormone binding
Parent terms: is a hormone binding
Child terms with annotated genes: insulin binding (2); corticotropin-releasing hormone binding (2); adipokinetic hormone binding (2); calcitonin family binding (4); glucagon family peptide binding (1)
